RABEP1
Homo sapiens, miEAA, miRTarBase mature

microRNAs (13):
hsa-let-7f-5p, hsa-miR-106b-5p, hsa-miR-17-5p, hsa-miR-20a-5p, hsa-miR-20b-5p, hsa-miR-373-3p, hsa-miR-519d-3p, hsa-miR-551b-5p, hsa-miR-552-3p, hsa-miR-6076, hsa-miR-6797-3p, hsa-miR-7151-3p, hsa-miR-93-5p
